GO term: bone sialoprotein binding
Species: Rattus norvegicus
Database: Gene Ontology annotations
Description: Binding to a bone sialoprotein, an extracellular matrix glycoprotein found on the surface of bones and dentin.
Identifier: GO:0044730
Synonyms: bone sialoprotein II binding
Parent terms: is a protein binding; is a extracellular matrix binding
Aspect: molecular function
Evidence codes: IPI physical interaction

Genes annotated directly (1):
- Anxa2 (annexin A2): enables, IPI with Dspp PMID:23525114
